GO term: chondroitin sulfate proteoglycan metabolic process
Species: Homo sapiens
Database: Gene Ontology annotations
Description: The chemical reactions and pathways involving chondroitin sulfate proteoglycans, which consist of a core protein linked to a chondroitin sulfate glycosaminoglycan. The chondroitin sulfate chain is composed of the repeating disaccharide unit beta-(1,4)-D-glucuronic acid-beta-(1,3)-N-acetyl-D-galactosamine, the latter of which can be O-sulfated.
Identifier: GO:0050654
Synonyms: chondroitin sulfate proteoglycan metabolism; chondroitin sulphate proteoglycan metabolic process; chondroitin sulphate proteoglycan metabolism
Parent terms: is a proteoglycan metabolic process
Child terms with annotated genes: chondroitin sulfate proteoglycan catabolic process (6); chondroitin sulfate proteoglycan biosynthetic process (24)
Aspect: biological process
Evidence codes: IBA biological aspect of ancestor

Genes annotated directly (2):
- DSE (dermatan sulfate epimerase): involved in, IBA
- DSEL (dermatan sulfate epimerase like): involved in, IBA

Further genes annotated to more specific terms (30):
- ARSB (arylsulfatase B)
- B3GALT6 (beta-1,3-galactosyltransferase 6)
- B3GAT1 (beta-1,3-glucuronyltransferase 1)
- B3GAT2 (beta-1,3-glucuronyltransferase 2)
- B3GAT3 (beta-1,3-glucuronyltransferase 3)
- B4GALT7 (beta-1,4-galactosyltransferase 7)
- CHPF (chondroitin polymerizing factor)
- CHPF2 (chondroitin polymerizing factor 2)
- CHST11 (carbohydrate sulfotransferase 11)
- CHST12 (carbohydrate sulfotransferase 12)
- CHST13 (carbohydrate sulfotransferase 13)
- CHST15 (carbohydrate sulfotransferase 15)
- CHST3 (carbohydrate sulfotransferase 3)
- CHST7 (carbohydrate sulfotransferase 7)
- CHST9 (carbohydrate sulfotransferase 9)
- CHSY1 (chondroitin sulfate synthase 1)
- CHSY3 (chondroitin sulfate synthase 3)
- CSGALNACT1 (chondroitin sulfate N-acetylgalactosaminyltransferase 1)
- CSGALNACT2 (chondroitin sulfate N-acetylgalactosaminyltransferase 2)
- GALNS (galactosamine (N-acetyl)-6-sulfatase)
- GUSB (glucuronidase beta)
- HEXB (hexosaminidase subunit beta)
- HYAL1 (hyaluronidase 1)
- HYAL4 (hyaluronidase 4)
- PXYLP1 (2-phosphoxylose phosphatase 1)
- SLC35B2 (solute carrier family 35 member B2)
- UGDH (UDP-glucose 6-dehydrogenase)
- UST (uronyl 2-sulfotransferase)
- XYLT1 (xylosyltransferase 1)
- XYLT2 (xylosyltransferase 2)
